glucose metabolic process
Sus scrofa, Gene Ontology annotations

The chemical reactions and pathways involving glucose, the aldohexose gluco-hexose. D-glucose is dextrorotatory and is sometimes known as dextrose; it is an important source of energy for living organisms and is found free as well as combined in homo- and hetero-oligosaccharides and polysaccharides.

Identifier: GO:0006006
Synonyms: cellular glucose metabolic process; glucose metabolism
Parent terms: is a hexose metabolic process
Child terms with annotated genes: glucose catabolic process (13); gluconeogenesis (21)
Aspect: biological process
Evidence codes: IBA biological aspect of ancestor; IEA electronic annotation; ISS sequence or structural similarity

Genes annotated directly (4):
- G6PD (glucose-6-phosphate dehydrogenase): involved in, IEA; IBA
- H6PD (hexose-6-phosphate dehydrogenase/glucose 1-dehydrogenase): involved in, IEA; IBA
- FBN1 (fibrillin 1): involved in, ISS; IBA
- APOD (apolipoprotein D): involved in, ISS

Genes annotated directly: involved in, IBA (8):
A0A286ZJJ9, FBN3, HK1, GALM, HKDC1, FBN2, CBR2, HK3

Genes annotated directly: involved in, IBA; IEA (4):
DCXR, ADPGK, GDPGP1, HK2

Genes annotated directly: involved in, IEA (8):
KCNQ1, PCK1, TFAP2B, KCNJ11, BRAT1, GAPDHS, GAPDH, OAS1

Further genes annotated to more specific terms (27):
ALDOA, PC, PCK2, SLC25A13, FBP1, PFKM, PGK2, G6PC2, LRP5, MDH2, SLC37A4, PPARGC1A, G6PC1, GOT1, ENO3, PGAM1, CRTC2, PFKL, GPI, G6PC3, PFKP, RBP4, TPI1, CRY1, FBP2,
PKM, PGK1
